# regulation of protein secretion

Organism: Arabidopsis thaliana
Source: Gene Ontology annotations
Aspect: biological process
Evidence codes: IMP mutant phenotype

Any process that modulates the frequency, rate or extent of the controlled release of a protein from a cell.

Genes annotated directly (1):
- MEMB12 (membrin 12): acts upstream of or within, IMP PMID:21549312

Further genes annotated to more specific terms (2):
AT3G05940, AT5G26740

Identifier: GO:0050708
Parent terms: is a regulation of protein transport; is a regulation of secretion by cell
Regulates: regulates protein secretion
Child terms with annotated genes: positive regulation of protein secretion (2)
